NFIA-AS1
Homo sapiens, Enrichr library lncHUB lncRNA Co-Expression

Set type: genes whose expression correlates most with the named gene across public RNA-seq samples
Resource: https://amp.pharm.mssm.edu/lnchub/

Genes (100):
ADAM20, AGO3, ALMS1, ANKAR, ANKRD30A, ANKRD36, ANKRD36B, ANKRD61, ATAD2B, BIRC6, BRWD1, C11orf65, C6orf163, CCDC7, CPLANE1, DGKH, DNAH14, EBLN2, ELOA3BP, ELOA3P, FSIP2, GCNT7, GDAP2, GLIPR1L1, GNRHR,
GPR52, GPR82, HAPSTR1, INO80D, INTS6, INTU, IQCJ, KIAA0825, LCOR, MAK, MAP3K2, MBD5, MON2, MTX3, MYSM1, N4BP2L2, NEBL, NOTCH2NLA, OCLM, OR14A2, OR14K1, OR1L6, PBOV1, PHC3, PLEKHA3,
POU5F2, PRSS48, PUS7L, RALGAPA1, RBM12B, RC3H1, RO60, SHPRH, SLC9C1, SMG1, SPATA12, SPDYE1, SPDYE5, TAS2R13, TAS2R19, TAS2R20, TAS2R3, TAS2R30, TAS2R31, TAS2R4, TAS2R46, TAS2R50, TVP23C, TYW5, UBN2,
USP45, VMP1, VPS13B, VPS13C, WDPCP, WDR74, ZBED6, ZBTB20, ZBTB37, ZDHHC21, ZNF124, ZNF283, ZNF451, ZNF460, ZNF518A, ZNF519, ZNF587B, ZNF678, ZNF717, ZNF780B, ZNF81, ZNF814, ZNF852, ZNF891, ZNF91
